double-stranded RNA binding
Candida albicans SC5314, Gene Ontology annotations

Binding to double-stranded RNA.

Identifier: GO:0003725
Synonyms: dsRNA binding
Parent terms: is a RNA binding
Child terms with annotated genes: RNA strand-exchange activity (1)
Aspect: molecular function
Evidence codes: IBA biological aspect of ancestor; IEA electronic annotation

Genes annotated directly (5):
- CAALFM_C601040CA (RNA helicase): enables, IBA
- CAALFM_C700330CA (threonylcarbamoyladenylate synthase): enables, IEA
- CAALFM_CR03440WA (uncharacterized protein): enables, IBA
- CAALFM_CR03590CA (DNA 5'-adenosine monophosphate hydrolase): enables, IBA
- DCR1 (ribonuclease III): enables, IEA

Further genes annotated to more specific terms (1):
- TIF3 (Tif3p)
